Set: RGS9 human tf ARCHS4 coexpression
Species: Homo sapiens
Database: Enrichr library ARCHS4 TFs Coexp
Set type: genes whose expression correlates most with the named gene across public RNA-seq samples
Resource: http://amp.pharm.mssm.edu/archs4

Genes (299):
TOGARAM2, PTEN, CA5A, AC110926.4, F2RL3, UQCRHL, STPG1, DAAM1, SPATA4, SPMIP5, ACOXL, PTS, PHKG1, CGRRF1, KCNG4, RPL29P25, SPATA17, CATSPER2, LSM12, LRMDA, RAD51D, RAB3B, ZNF333, TLCD2, SLC25A45,
FAM153CP, SLC60A2, SCGN, PHYHD1, TSPYL1, PDE6A, RIPPLY3, AP006285.1, PCDHGA8, GALR1, SSR4, ZNF280B, GBP1P1, EIF4E, ZNF570, LRRC57, AC073065.3, OTUD6A, SPCS1, TBXA2R, TM4SF4, ASB18, GCG, CACNA1A, CRYBB2P1,
HYPK, WTIP, FAM74A4, LRTM1, MAS1, ADRA1A, ERO1B, FFAR1, MTFMT, ZNF70, ZNF382, TRIM72, CTD-2521M24.4, SHOX, RP11-111M22.2, PLCE1, RP11-820K3.3, IZUMO2, PDE11A, PTGR2, GSG1, YWHAQP5, SEC22B, ALG14, SCG3,
PRKN, CARMIL1, CDKL1, ZNF674, SYNE4, RP11-154D6.2, ZNF2, SCG5, GSTO2, ZNF835, C12orf60, ANKS4B, EXOSC6, MANSC1, MBL1P, PRSS27, USHBP1, MGAT4C, STRN3, LCLAT1, ZBTB8A, FAM221A, SLC52A1, CSNK1A1, MORN3,
AL049794.1, SUZ12P1, GTF2IP7, PCDHB1, C2orf92, TOR1AIP2, SLC9A4, RP11-307A17.2, LRTOMT, SMIM7, FOXL2NB, SPACA6, PPP5D1P, ZNF665, BEND7, PCNX2, PFKFB2, TMEM213, INO80C, CYP3A43, AC016712.1, VENTX, HNRNPA1P54, ZBTB8B, SLC25A34,
ADCYAP1, CPE, XKR5, TMED4, LRRC74B, PDZD7, GUSBP5, ZNF667, MARVELD3, C1orf56, APOBEC3D, NKX2-2, AC156455.2, SPATA6L, CRX, SERTAD4BP, RP5-1000K24.2, RP1-296G17.3, MIER1, TRIM73, CNR2, KCNK16, GPR155, SLC36A2, GRM6,
ADGRD2, ZNF527, RP11-809N15.3, TTC39C, GSTT4, AP006285.2, TTC8, CEP126, NEUROD1, TMEM266, TVP23B, RILPL1, BTBD7P1, PDCD6IPP2, ZNF969P, RP11-586D19.1, NAA20, LDHBP1, EFCAB12, GPLD1, TMEM209, WDR17, RP11-515E23.1, SSTR2, BNIP3P28,
ZNF891, PCDHA9, ZNG1E, PLCXD3, AL353898.1, PTGES3L, AC007040.11, CTC-281F24.3, PLA2G4C, NUGGC, THAP5, XPNPEP3, XKR9, SLC25A16, RP11-385J1.3, RPS6KA5, DENND2C, ZNF483, WASHC2EP, RIN2, TLK1, PIGP, DISP2, PGBD4, ZNF850,
MRPS17P1, ZNF442, CMB9-22P13.1, CIROZ, NEK8, DAPK2, OLA1P3, ZNF66, PAAF1, ELAPOR1, CCR4, PDE4C, RPS2P45, MYO3B, KIF6, MKRN9P, ZNF99, CCNB3P1, ZNF829, ANKRD39, LRRC36, TVP23C, HCAR1, SAR1B, ZNF814,
ZBTB25, LINC03042, KIR3DX1, MTHFD2P1, CCDC122, C17orf75, BCAS4, STRC, HYKK, TTR, ZNF774, NPFFR1, FAM76A, CHGB, ZNF506, LETM2, PCBD2, PKD1L2, GEMIN6, ACKR2, MOB1B, MCF2L2, RP11-74M13.4, RNFT2, RP11-15G8.1,
SCG2, KB-1980E6.2, RP11-2I17.1, PCBP2P1, HSPE1P10, GLB1L3, E2F3P2, C2orf81, G6PC2, EML6, ATP1A4, TMEM236, FBXO48, LCTL, AL354828.2, CFAP74, FUT1, POU5F2, CFAP97D1, PCSK2, CFC1B, CH17-472G23.2, MARVELD2, TERB1, MOGAT3,
RSRC1, OR7D2, ZC3H8, SLC30A8, SKA1, RIMS2, TMEM116, SLC25A53, EFCAB11, MRLN, LLNLF-187D8.1, ZBTB3, TSLIG3C, AP4S1, SACK1F, ZNF713, CATIP, ZNF793, C4orf36, ZNF716, ZNF26, P2RX5-TAX1BP3, SELENOK, TSLIG1
